Organism: Danio rerio
Source: FishEnrichr library Phenotype GeneRIF Predicted zscore
Set type: genes predicted for the term from their co-expression with genes already linked to it

Genes (50):
spi1b, msi2b, avpr1ab, ptmaa, fgf1a, tafazzin, tnfrsf1a, scube1, adora2aa, calcr, atp6ap2, entpd1, sim1a, grna, emx3, mfng, egfra, gcgrb, cxcl11.8, ifng1r, cyp21a2, il1b, pcdh15a, rgs2, npsn,
p2rx3a, cxcr2, tfpi2, mpx, tnni1a, fgf5, nr5a1a, fgf23, kcnip3b, reep6, havcr1, ghsra, mtf1, gdnfa, cebpa, dnaaf11, mab21l2, mpeg1.1, rxfp1, pth4, aicda, hsp90aa1.2, mul2, gpr84, tnfb

Set: neutrophil activation
